Brain_Godard03_36genes
Homo sapiens, GeneSigDB

Table 4. Genes comprised in nodes N505(S1) and N566(S1) rich in separating genes * Information on genes listed in this table is taken from GeneCards. ** Ensembl cytogenetic band. *** Separating gene according to statistical criteria  see \Materials and Methods\" (Table S1 of supplementary information for complete gene list)."

Tissue: Brain
Study organism: Human
Platform: Clontech_Atlas_13K
Source paper: PMID 14583454, Table41

Genes (35):
- CSF1R (colony stimulating factor 1 receptor)
- TNR (tenascin R)
- TGFB2 (transforming growth factor beta 2)
- SEPTIN2 (septin 2)
- RND2 (Rho family GTPase 2)
- CRKL (CRK like proto-oncogene, adaptor protein)
- FEZ1 (fasciculation and elongation protein zeta 1)
- CSE1L (chromosome segregation 1 like)
- NCAM1 (neural cell adhesion molecule 1)
- ADCYAP1R1 (ADCYAP receptor type I)
- MMP16 (matrix metallopeptidase 16)
- CHI3L2 (chitinase 3 like 2)
- COL6A1 (collagen type VI alpha 1 chain)
- EEF1A1 (eukaryotic translation elongation factor 1 alpha 1)
- NOTCH2 (notch receptor 2)
- CTNNB1 (catenin beta 1)
- KCNN3 (potassium calcium-activated channel subfamily N member 3)
- XRCC6 (X-ray repair cross complementing 6)
- PPP2R5A (protein phosphatase 2 regulatory subunit B'alpha)
- BTG2 (BTG anti-proliferation factor 2)
- IGFBP3 (insulin like growth factor binding protein 3)
- DAPK1 (death associated protein kinase 1)
- GBP2 (guanylate binding protein 2)
- FN1 (fibronectin 1)
- ITGA7 (integrin subunit alpha 7)
- MAP3K5 (mitogen-activated protein kinase kinase kinase 5)
- KLF6 (KLF transcription factor 6)
- SORL1 (sortilin related receptor 1)
- KHSRP (KH-type splicing regulatory protein)
- GABBR1 (gamma-aminobutyric acid type B receptor subunit 1)
- FGF2 (fibroblast growth factor 2)
- NTRK2 (neurotrophic receptor tyrosine kinase 2)
- ADD3 (adducin 3)
- AKAP1 (A-kinase anchoring protein 1)
- PLXNB1 (plexin B1)
